# Proteasome assembly

Organism: Homo sapiens
Source: Harmonizome dataset Reactome Pathways 2024
Set type: pathway
Association: protein-pathway associations from curated pathways
Measurement: association by literature curation

The aggregation, arrangement and bonding together of a mature, active proteasome complex. (Gene Ontology, GO_0043248)

Genes (52):
- ADRM1 (ADRM1 26S proteasome ubiquitin receptor)
- PAAF1 (proteasomal ATPase associated factor 1)
- POMP (proteasome maturation protein)
- PSMA1 (proteasome 20S subunit alpha 1)
- PSMA2 (proteasome 20S subunit alpha 2)
- PSMA3 (proteasome 20S subunit alpha 3)
- PSMA4 (proteasome 20S subunit alpha 4)
- PSMA5 (proteasome 20S subunit alpha 5)
- PSMA6 (proteasome 20S subunit alpha 6)
- PSMA7 (proteasome 20S subunit alpha 7)
- PSMA8 (proteasome 20S subunit alpha 8)
- PSMB1 (proteasome 20S subunit beta 1)
- PSMB10 (proteasome 20S subunit beta 10)
- PSMB11 (proteasome subunit beta 11)
- PSMB2 (proteasome 20S subunit beta 2)
- PSMB3 (proteasome 20S subunit beta 3)
- PSMB4 (proteasome 20S subunit beta 4)
- PSMB5 (proteasome 20S subunit beta 5)
- PSMB6 (proteasome 20S subunit beta 6)
- PSMB7 (proteasome 20S subunit beta 7)
- PSMB8 (proteasome 20S subunit beta 8)
- PSMB9 (proteasome 20S subunit beta 9)
- PSMC1 (proteasome 26S subunit, ATPase 1)
- PSMC2 (proteasome 26S subunit, ATPase 2)
- PSMC3 (proteasome 26S subunit, ATPase 3)
- PSMC4 (proteasome 26S subunit, ATPase 4)
- PSMC5 (proteasome 26S subunit, ATPase 5)
- PSMC6 (proteasome 26S subunit, ATPase 6)
- PSMD1 (proteasome 26S subunit, non-ATPase 1)
- PSMD10 (proteasome 26S subunit, non-ATPase 10)
- PSMD11 (proteasome 26S subunit, non-ATPase 11)
- PSMD12 (proteasome 26S subunit, non-ATPase 12)
- PSMD13 (proteasome 26S subunit, non-ATPase 13)
- PSMD14 (proteasome 26S subunit, non-ATPase 14)
- PSMD2 (proteasome 26S subunit ubiquitin receptor, non-ATPase 2)
- PSMD3 (proteasome 26S subunit, non-ATPase 3)
- PSMD4 (proteasome 26S subunit ubiquitin receptor, non-ATPase 4)
- PSMD5 (proteasome 26S subunit, non-ATPase 5)
- PSMD6 (proteasome 26S subunit, non-ATPase 6)
- PSMD7 (proteasome 26S subunit, non-ATPase 7)
- PSMD8 (proteasome 26S subunit, non-ATPase 8)
- PSMD9 (proteasome 26S subunit, non-ATPase 9)
- PSME1 (proteasome activator subunit 1)
- PSME2 (proteasome activator subunit 2)
- PSME3 (proteasome activator subunit 3)
- PSME4 (proteasome activator subunit 4)
- PSMF1 (proteasome inhibitor subunit 1)
- PSMG1 (proteasome assembly chaperone 1)
- PSMG2 (proteasome assembly chaperone 2)
- PSMG3 (proteasome assembly chaperone 3)
- PSMG4 (proteasome assembly chaperone 4)
- SEM1 (SEM1 26S proteasome subunit)

Link: https://reactome.org/PathwayBrowser/#/R-HSA-9907900
